Organism: Homo sapiens
Source: miEAA, miRBase Seed family mature

microRNAs (1):
- hsa-miR-6888-5p

microRNA set: AGGAGAU
